Organism: Homo sapiens
Source: Rat Genome Database disease ontology annotations
Evidence codes: EXP inferred from experiment; IAGP association of genotype and phenotype

Genes annotated directly (1):
- PALB2 (partner and localizer of BRCA2): EXP from CTD; IAGP from ClinVar; IAGP from OMIM; 23 more

Disease: Fanconi anemia complementation group N
A Fanconi anemia that has material basis in compound heterozygous mutation in the PALB2 gene on chromosome 16p12.
Identifier: DOID:0111094
Synonyms: FANCN
Parent terms: is a monogenic disease; is a Fanconi anemia
